Noonan syndrome 5
Rattus norvegicus, Rat Genome Database disease ontology annotations

A Noonan syndrome that has material basis in mutation in the RAF1 gene.

Identifier: DOID:0060583
Synonyms: NS5
Parent terms: is a autosomal dominant disease; is a Noonan syndrome
Evidence codes: ISO sequence orthology; ISS sequence or structural similarity

Genes annotated directly (1):
- Raf1 (Raf-1 proto-oncogene, serine/threonine kinase): ISO from CTD; ISO from OMIM; ISO from ClinVar PMID:14701845; 1 more
